Curated Gene Ontology annotations of one organism
Evidence codes: EXP inferred from experiment; IDA direct assay; IEP expression pattern

protein homodimerization activity (molecular function, GO:0042803)
- A0T2M3 (Polcalcin Cup a 4): enables, IDA PMID:20869950

Golgi cisterna (cellular component, GO:0031985)
- Q9FY35 (Pathogenesis-related 5 protein Cup a 3): located in, IDA PMID:18681086

Golgi stack (cellular component, GO:0005795)
- Q9FY35: located in, IDA PMID:18681086

Ubisch body (cellular component, GO:0070645)
- Q9FY35: located in, IDA PMID:18681086

cytoplasm (cellular component, GO:0005737)
- Q9FY35: located in, EXP PMID:18681086

endoplasmic reticulum (cellular component, GO:0005783)
- Q9FY35: located in, IDA PMID:18681086

exine (cellular component, GO:0043668)
- Q9FY35: located in, IDA PMID:18681086

extracellular region (cellular component, GO:0005576)
- Q9FY35: located in, IDA PMID:15080828; located in, EXP PMID:18681086

intine (cellular component, GO:0043678)
- Q9FY35: located in, IDA PMID:18681086

mitochondrion (cellular component, GO:0005739)
- Q9FY35: located in, IDA PMID:18681086

nucleus (cellular component, GO:0005634)
- Q9FY35: located in, IDA PMID:18681086

pollen coat (cellular component, GO:0070505)
- Q9FY35: located in, IDA PMID:18681086

vacuole (cellular component, GO:0005773)
- Q9FY35: located in, IDA PMID:18681086

vesicle (cellular component, GO:0031982)
- Q9FY35: located in, IDA PMID:18681086

pollen germination (biological process, GO:0009846)
- Q9FY35: involved in, IEP PMID:18681086

pollen hydration (biological process, GO:0009859)
- Q9FY35: involved in, IDA PMID:18681086

Organism: Hesperocyparis arizonica
